Disease: cone-rod dystrophy 24
Species: Caenorhabditis elegans
Database: Alliance of Genome Resources disease annotations
Description: A cone-rod dystrophy that is characterized by night blindness, defective color vision, and reduced visual acuity and that has material basis in heterozygous mutation in the UNC119 gene on chromosome 17q11.
Identifier: DOID:0081449
Synonyms: CORD24
Parent terms: is a cone-rod dystrophy; is a autosomal dominant disease
Evidence codes: IEA electronic annotation

Associated genes (1):
- unc-119 (Protein unc-119): implicated via orthology, IEA based on UNC119 (Hsa)
